# LINC01716

Organism: Homo sapiens
Source: Enrichr library lncHUB lncRNA Co-Expression
Set type: genes whose expression correlates most with the named gene across public RNA-seq samples
Resource: https://amp.pharm.mssm.edu/lnchub/

Genes (100):
AAR2, ABCD3, ADAM32, ADNP, AFF3, ALCAM, AMFR, ARFGEF1, ASTL, B3GNT2, BAG4, BRF2, BRINP2, CA12, CCND1, CELSR2, CEP250, COX6C, CPB1, CPNE1, CSRNP2, CYP4F22, DCPH1, DDHD2, DLGAP4,
DPM1, DYNLRB1, EIF6, EPHA6, EPHX4, ERGIC3, ERLIN2, ESR1, FBXL7, FCGRT, FCRLB, FLNB, GATA3, GFRA1, GLI3, GLMN, GPHRA, GSS, ITPR2, KCNE4, KDM4B, LETM2, LRBA, LSM1, LYZL2,
MED13L, MOCS3, MRPS30, MYF6, NBPF4, NBPF6, NCOA6, NEURL1, NOCT, NSD3, OGFOD1, PANK3, PDE5A, PEDS1-UBE2V1, PEG3, PHF20, PLCD4, PLIN5, PLPBP, PLPP5, PTPN1, RAB11FIP1, RBBP8, RBM39, RMND1,
RPGRIP1L, SIAH2, SPATA2, STC2, TAS2R7, TBC1D9, TM2D2, TRPC4AP, TRPS1, TSKU, UBE2V1, UQCC1, USP35, ZFP30, ZFX, ZIM2, ZNF217, ZNF385B, ZNF525, ZNF552, ZNF587, ZNF703, ZNF776, ZNF814, ZNF829
